# GOBP_STEROID_HORMONE_BIOSYNTHETIC_PROCESS

Organism: Mus musculus
Source: MSigDB 2026.2.Mm, GO biological process

steroid hormone biosynthetic process

Members (58):
Akr1c14, Akr1c6, Atp1a1, Bmp2, Bmp5, Bmp6, Bmpr1b, Cacna1h, Clcn2, Crh, Cyp11a1, Cyp11b1, Cyp11b2, Cyp17a1, Cyp19a1, Cyp21a1, Cyp27a1, Dab2, Dgkq, Dhrs11, Dkk3, Egr1, Gm2044, H6pd, Hsd11b1,
Hsd17b1, Hsd17b12, Hsd17b2, Hsd17b3, Hsd17b6, Hsd17b7, Hsd17b8, Hsd3b1, Hsd3b2, Hsd3b3, Hsd3b6, Hsdl1, Mc2r, Med1, Nr3c1, Nr5a2, Pomc, Ppargc1a, Rdh1, Rdh16, Rdh16f2, Rdh19, Rdh8, Rdh9, Rest,
Scarb1, Scp2, Srd5a1, Srd5a2, Star, Stard3, Tspo, Wnt4

Exact source: GO:0120178
